Organism: Mus musculus
Source: Mouse Genome Informatics, Mammalian Phenotype annotations of single-gene genotypes

Genes whose perturbation gives this phenotype (7):
- Atp2b2 (ATPase, Ca++ transporting, plasma membrane 2): Atp2b2<dfw>/Atp2b2<dfw> PMID:17234811; Atp2b2<tm1Ges>/Atp2b2<tm1Ges> PMID:17234811
- Cdh23 (cadherin related 23 (otocadherin)): Cdh23<sals>/Cdh23<sals> PMID:19270079; Cdh23<v-2J>/Cdh23<v-2J> PMID:22787034
- Cdkn2d (cyclin dependent kinase inhibitor 2D): Cdkn2d<tm1Maro>/Cdkn2d<tm1Maro> PMID:12717441
- Chrna10 (cholinergic receptor, nicotinic, alpha polypeptide 10): Chrna10<tm1Jbou>/Chrna10<tm1Jbou> PMID:18077337
- Clrn1 (clarin 1): Clrn1<tm1.1Kuna>/Clrn1<tm1.1Kuna> PMID:22787034
- Tmc2 (transmembrane channel-like gene family 2): Tmc2<tm1.1Ajg>/Tmc2<tm1.1Ajg> PMID:22105175
- Triobp (TRIO and F-actin binding protein): Triobp<tm1Tbf>/Triobp<tm1Tbf> PMID:20510926

Further genes annotated to more specific terms (32):
- Whrn (whirlin)
- Strc (stereocilin)
- Cacna1d (calcium channel, voltage-dependent, L type, alpha 1D subunit)
- Clrn2 (clarin 2)
- hb (head bobber)
- Thrb (thyroid hormone receptor beta)
- Pdzd7 (PDZ domain containing 7)
- Pax8 (paired box 8)
- Alg10 (ALG10 alpha-1,2-glucosyltransferase)
- Cib2 (calcium and integrin binding family member 2)
- Pou1f1 (POU domain, class 1, transcription factor 1)
- Kcnma1 (potassium large conductance calcium-activated channel, subfamily M, alpha member 1)
- Fscn2 (fascin actin-bundling protein 2)
- Otof (otoferlin)
- Tmem63b (transmembrane protein 63b)
- Cabp2 (calcium binding protein 2)
- Chd7 (chromodomain helicase DNA binding protein 7)
- Ush1g (USH1 protein network component sans)
- Myo15a (myosin XVA)
- Hpn (hepsin)
- Myo7a (myosin VIIA)
- Adgrv1 (adhesion G protein-coupled receptor V1)
- Chrna9 (cholinergic receptor, nicotinic, alpha polypeptide 9)
- Otos (otospiralin)
- Espn (espin)
- Tecta (tectorin alpha)
- Slc17a8 (solute carrier family 17 (sodium-dependent inorganic phosphate cotransporter), member 8)
- Kcnq4 (potassium voltage-gated channel, subfamily Q, member 4)
- Psap (prosaposin)
- Bsn (bassoon)
- Slc26a5 (solute carrier family 26, member 5)
- Nptn (neuroplastin)

Phenotype: abnormal cochlear hair cell physiology
any functional anomaly in processes pertinent to the integrated function of cochlear hair cells i.e. the sensory cells in the spiral organ which are in synaptic contact with sensory as well as efferent fibers of the cochlear (auditory) nerve
Identifier: MP:0004432
Parent terms: is a abnormal hair cell physiology
Child terms with annotated genes: abnormal cochlear inner hair cell physiology (15); abnormal cochlear outer hair cell physiology (27)
